muscle contraction
Danio rerio, Gene Ontology annotations

A process in which force is generated within muscle tissue, resulting in a change in muscle geometry. Force generation involves a chemo-mechanical energy conversion step that is carried out by the actin/myosin complex activity, which generates force through ATP hydrolysis.

Identifier: GO:0006936
Parent terms: is a muscle system process
Child terms with annotated genes: smooth muscle contraction (19); striated muscle contraction (20); muscle filament sliding (2)
Aspect: biological process
Evidence codes: IBA biological aspect of ancestor; IEA electronic annotation; IGI genetic interaction; IMP mutant phenotype; ISS sequence or structural similarity

Genes annotated directly (4):
- cacnb1 (calcium voltage-gated channel auxiliary subunit beta 1): acts upstream of or within, IMP PMID:16368137
- desma (desmin a): acts upstream of or within, IGI with ZFIN:ZDB-MRPHLNO-130619-4, ZFIN:ZDB-MRPHLNO-130619-6 PMID:23440276
- lmod3 (leiomodin 3 (fetal)): acts upstream of or within, IMP PMID:25250574 | involved in, IBA
- mylpfa (myosin light chain, phosphorylatable, fast skeletal muscle a): involved in, ISS

Genes annotated directly: involved in, IEA (4):
- cald1a (caldesmon 1a)
- lsp1a (lymphocyte specific protein 1 a)
- lsp1b (lymphocyte specific protein 1 b)
- ttn.1 (titin, tandem duplicate 1)

Genes annotated directly: involved in, IBA (4):
tpm3, lmod2b, lmod2a, lmod1a

Further genes annotated to more specific terms (38):
bdkrb2 chrna1 chrne chrng edn2 flna gdnfa htr7a htr7b htr7c htr7d icam3 kcne4 kita mb myh7 myh7l ptger3 rock2a rock2b ryr1a ryr1b septin15 shroom4 si:ch211-202p1.5
si:dkey-63b1.1 stac stac3 sulf2a sulf2b synm tcap tfap2b tnnc2.1 tnni1d tnni2a.4 tnni2b.1 tpma
